# Porphyrin and chlorophyll metabolism

Organism: Danio rerio
Source: FishEnrichr library KEGG 2019
Set type: genes taking part in a curated pathway

Genes (31):
- alad (aminolevulinate dehydratase)
- alas1 (5'-aminolevulinate synthase 1)
- alas2 (5'-aminolevulinate synthase 2)
- blvra (biliverdin reductase A)
- blvrb (biliverdin reductase B)
- cox10 (cytochrome c oxidase assembly factor heme A:farnesyltransferase COX10)
- cox15 (cytochrome c oxidase assembly factor COX15)
- cp (ceruloplasmin)
- cpox (coproporphyrinogen oxidase)
- ears2 (glutamyl-tRNA synthetase 2, mitochondrial)
- eprs1 (glutamyl-prolyl-tRNA synthetase 1)
- fech (ferrochelatase)
- fxn (frataxin)
- gusb (glucuronidase, beta)
- hccsa.1 (holocytochrome c synthase a)
- hccsb (holocytochrome c synthase b)
- hmbsa (hydroxymethylbilane synthase a)
- hmbsb (hydroxymethylbilane synthase, b)
- hmox1a (heme oxygenase 1a)
- hmox1b (heme oxygenase 1b)
- hmox2a (heme oxygenase 2a)
- hmox2b (heme oxygenase 2b)
- mmab (metabolism of cobalamin associated B)
- ppox (protoporphyrinogen oxidase)
- ugt1a1 (UDP glucuronosyltransferase 1 family, polypeptide A1)
- ugt1ab (UDP glucuronosyltransferase 1 family a, b)
- ugt2a1 (UDP glucuronosyltransferase 2 family, polypeptide A1)
- ugt2a2 (UDP glucuronosyltransferase 2 family, polypeptide A2)
- ugt5g1 (UDP glucuronosyltransferase 5 family, polypeptide G1)
- urod (uroporphyrinogen decarboxylase)
- uros (uroporphyrinogen III synthase)
